regulation of TORC1 signaling (GO:1903432)
Mus musculus, miEAA, GO Annotations indirect mature

microRNAs (7):
- mmu-miR-24-3p
- mmu-miR-7b-5p
- mmu-miR-223-3p
- mmu-miR-340-5p
- mmu-let-7b-5p
- mmu-miR-26a-5p
- mmu-miR-149-5p
